Organism: Homo sapiens
Source: Harmonizome dataset DGIdb Drug Targets 2026
Set type: drug
Association: protein-drug associations by data aggregation and curation
Measurement: association by data aggregation

Genes (15):
- MT1E (metallothionein 1E)
- ACO1 (aconitase 1)
- H2AX (H2A.X variant histone)
- EPHX1 (epoxide hydrolase 1)
- SFTPA1 (surfactant protein A1)
- NR4A1 (nuclear receptor subfamily 4 group A member 1)
- VWF (von Willebrand factor)
- E2F1 (E2F transcription factor 1)
- LDLR (low density lipoprotein receptor)
- CXCR2 (C-X-C motif chemokine receptor 2)
- SLC2A4 (solute carrier family 2 member 4)
- IGF1R (insulin like growth factor 1 receptor)
- SLC6A3 (solute carrier family 6 member 3)
- NTRK1 (neurotrophic receptor tyrosine kinase 1)
- KDM4E (lysine demethylase 4E)

Gene list: ACETYLCYSTEINE
Link: https://dgidb.org/results?searchType=drug&searchTerms=ACETYLCYSTEINE
